negative regulation of oxidative phosphorylation
Sus scrofa, Gene Ontology annotations

Any process that decreases the frequency, rate or extent of the chemical reactions and pathways resulting in the phosphorylation of ADP to ATP that accompanies the oxidation of a metabolite through the operation of the respiratory chain. Oxidation of compounds establishes a proton gradient across the membrane, providing the energy for ATP synthesis.

Identifier: GO:0090324
Parent terms: is a regulation of oxidative phosphorylation; is a negative regulation of cellular respiration
Regulates: negatively regulates oxidative phosphorylation
Aspect: biological process
Evidence codes: IEA electronic annotation; ISS sequence or structural similarity

Genes annotated directly (4):
- ACTN3 (actinin alpha 3): involved in, IEA
- ETFRF1 (electron transfer flavoprotein regulatory factor 1): involved in, IEA
- MLXIPL (MLX interacting protein like): involved in, IEA
- RHOA (ras homolog family member A): involved in, ISS; IEA
